Set: absent metanephros
Species: Mus musculus (genes given as human orthologs)
Database: Harmonizome dataset MPO Gene-Phenotype Associations
Description: absence of the primordium of the permanent kidney, which develops later than and caudal to the mesonephros, from the mesonephric duct and nephrogenic cord (Mammalian Phenotype Ontology, MP_0011366)
Link: http://www.informatics.jax.org/searches/Phat.cgi?id=MP:0011366
Set type: phenotype
Association: gene-phenotype associations from phenotyping studies of knockout mice
Measurement: association by various assays depending on phenotype

Genes (8):
FGFRL1, GREM1, LAMC1, LHX1, OSR1, PAX2, SIX1, WT1
